# axon regeneration

Organism: Xenopus tropicalis
Source: Gene Ontology annotations
Aspect: biological process
Evidence codes: IBA biological aspect of ancestor

The regrowth of axons following their loss or damage.

Genes annotated directly (1):
- cspg5 (chondroitin sulfate proteoglycan 5): involved in, IBA

Identifier: GO:0031103
Parent terms: is a neuron projection regeneration; is a response to axon injury; is a axon development
